Gene list: DNA metabolic process (GO:0006259)
Species: Caenorhabditis elegans
Database: WormEnrichr library GO Biological Process 2018
Set type: genes annotated to a Gene Ontology biological process

Genes (96):
asfl-1 atl-1 atm-1 brc-1 brc-2 brd-1 C11G6.2 cdc-7 cdt-1 ceh-37 cku-70 cku-80 clk-2 crn-1 crn-4 ctf-4 D1053.2 div-1 dna-2 dog-1 dot-1.1 dot-1.2 dot-1.3 dot-1.4 dot-1.5
dxbp-1 eri-1 evl-14 evl-18 exo-1 exo-3 F21D5.5 F44B9.8 fan-1 fcd-2 gen-1 gtf-2H1 hda-2 hda-3 him-6 his-68 hmg-5 hpr-17 hpr-9 hus-1 K02F3.12 K12D12.5 let-363 lig-4 M02B7.2
mbd-2 mcm-10 mnat-1 mre-11 mrt-2 msh-2 nse-4 nth-1 orc-1 orc-5 pif-1 pola-1 pold-1 pole-1 polk-1 polq-1 pri-1 R02D3.8 rad-51 rcq-5 rfc-2 rfc-3 rfc-4 rnh-1.0 rnh-1.1
rnh-1.3 rnh-2 rpa-1 rps-3 smg-1 smrc-1 snfc-5 T09F3.5 T24C4.5 thk-1 tim-1 tofu-6 top-1 top-3A top-3B trr-1 ubc-1 ubc-12 wrn-1 xpg-1 Y116F11A.1
